# developmental and epileptic encephalopathy 74

Organism: Rattus norvegicus
Source: Rat Genome Database disease ontology annotations
Evidence codes: ISO sequence orthology

A developmental and epileptic encephalopathy characterized by onset in the first months of life of refractory seizures and severe global developmental delay with hypotonia, severe motor impairment, roving eye movements, and absent language that has material basis in heterozygous mutation in the GABRG2 gene on chromosome 5q34.

Genes annotated directly (1):
- Gabrg2 (gamma-aminobutyric acid type A receptor subunit gamma 2): ISO from OMIM; ISO from ClinVar PMID:22539854

Identifier: DOID:0112210
Synonyms: DEE74; early infantile epileptic encephalopathy 74; EIEE74
Parent terms: is a early infantile epileptic encephalopathy; is a autosomal dominant disease; is a developmental and epileptic encephalopathy
